GO term: subcortical maternal complex
Species: Homo sapiens
Database: Gene Ontology annotations
Description: Comprised of at least NLRP5, OOEP, TLE6, and KHDC3/KHDC3L with evidence of additional SCMC-associated proteins that interact with one or multiple members of the core complex.
Identifier: GO:0106333
Parent terms: is a protein-containing complex
Aspect: cellular component
Evidence codes: IBA biological aspect of ancestor; IDA direct assay; IEA electronic annotation; NAS non-traceable author statement

Genes annotated directly (7):
- KHDC3L (KH domain containing 3 like, subcortical maternal complex member): part of, IDA PMID:25542835; NAS PMID:25542835; IDA PMID:26537248
- NLRP2 (NLR family pyrin domain containing 2): part of, NAS PMID:25542835
- NLRP5 (NLR family pyrin domain containing 5): part of, IDA PMID:25542835; NAS PMID:25542835; IBA
- NLRP7 (NLR family pyrin domain containing 7): part of, NAS PMID:25542835
- OOEP (oocyte expressed protein): part of, IDA PMID:25542835; NAS PMID:25542835; IDA PMID:26537248; IDA PMID:39379527; 1 more
- PADI6 (peptidyl arginine deiminase 6): part of, NAS PMID:25542835
- TLE6 (TLE family member 6, subcortical maternal complex member): part of, IDA PMID:25542835; NAS PMID:25542835; IDA PMID:26537248; IDA PMID:39379527; 1 more
